# MAPKAPK2 (MAPK activated protein kinase 2)

Organism: Homo sapiens
Source: KEA3, prePPI library
Content: binding partners predicted by PrePPI

Interacting proteins (603):
AAK1 AATF ABL1 ABL2 ACVR1 ACVR1B ACVR2A ADRB2 AGAP1 AGAP3 AKAP17A AKT1 AKT2 AKT3 ALOX5 AMHR2 APOBEC1 APP ARAF ARF6 ARHGAP1 ARHGDIA ARHGEF11 ARHGEF18 ARHGEF2
ARHGEF37 ARHGEF6 ARHGEF7 ARL8A ARPC5 ARRB1 ARRB2 ATM AURKA AURKC AXL BAG2 BAG3 BCAR1 BCL3 BCL6 BCR BMPR1B BMPR2 BMX BRAF BRF1 BRSK2 BTK CALCR
CALR CAMK1 CAMK1D CAMK1G CAMK2A CAMK2B CAMK2D CAMK2G CAMK4 CAMKK2 CAMKV CASK CCNA2 CCNB1 CCND1 CCND3 CD2BP2 CD81 CDC25A CDC25B CDC42 CDC42BPB CDC42EP1 CDC5L CDK1
CDK10 CDK11A CDK11B CDK12 CDK13 CDK14 CDK15 CDK16 CDK17 CDK18 CDK19 CDK2 CDK20 CDK3 CDK4 CDK5 CDK6 CDK7 CDK8 CDK9 CDKL1 CDKL4 CDKL5 CDKN1A CDKN2A
CFL1 CHEK1 CHEK2 CHUK CILK1 CIRBP CIT CLK2 CLK3 CLK4 COPS5 CREB1 CRK CRKL CSF1R CSK CSNK1A1 CSNK1A1L CSNK1D CSNK1E CSNK1G2 CSNK2A1 CSNK2A2 CSNK2A3 CSNK2B
CTNNB1 CUL3 DAG1 DAPK1 DAPK2 DAPK3 DAXX DBNL DCLK1 DCLK2 DCLK3 DDR1 DDR2 DDX5 DES DGKZ DHX9 DLG1 DMPK DOK1 DSTYK DUSP10 DYRK1A DYRK1B DYRK2
DYRK3 EEF2K EGF EGFR EIF2AK1 EIF2AK2 EIF2AK3 ELAVL1 EP300 EPHA10 EPHA2 EPHA4 EPHA5 EPHA7 EPHA8 EPHB1 EPHB2 EPHB3 EPHB4 ERBB2 ERBB3 ERN1 ERN2 ESR1 ETV1
FARP2 FER FES FGFR1 FGFR2 FGFR3 FGFR4 FGR FKBP1A FLNA FLT1 FYN G3BP1 GAK GDNF GNA12 GNA13 GNAI2 GNAQ GNB1 GNB2 GRAP GRB2 GRK1 GRK2
GRK5 GRK6 GRK7 GSK3A GSK3B HCK HGS HIPK1 HIPK2 HIPK3 HIPK4 HNRNPA0 HNRNPD HNRNPK HNRNPL HNRNPM HNRNPU HRAS HSF1 HSP90AA1 HSP90AB1 HSPB1 IGF1R IGF2BP1 IKBKB
IKBKE ILK INSR INSRR IRAK1 IRAK2 IRAK3 ITGA2 ITGB3 ITK ITSN1 JAK1 JAK2 JAK3 KALRN KIT KSR1 KSR2 LATS1 LATS2 LIMK1 LIMK2 LMTK2 LRRK1 LRRK2
LSP1 LYAR LYN MAGOH MAP2K1 MAP2K2 MAP2K3 MAP2K4 MAP2K5 MAP2K6 MAP2K7 MAP3K1 MAP3K10 MAP3K11 MAP3K12 MAP3K13 MAP3K14 MAP3K19 MAP3K2 MAP3K20 MAP3K21 MAP3K3 MAP3K4 MAP3K5 MAP3K6
MAP3K7 MAP3K8 MAP3K9 MAP4K1 MAP4K2 MAP4K3 MAP4K4 MAP4K5 MAPK1 MAPK10 MAPK11 MAPK12 MAPK13 MAPK14 MAPK15 MAPK3 MAPK4 MAPK6 MAPK7 MAPK8 MAPK8IP1 MAPK8IP3 MAPK9 MAPKAPK2 MAPKAPK3
MAPKAPK5 MARK1 MARK2 MARK3 MARK4 MAST1 MAST2 MAST3 MAST4 MATK MELK MINK1 MKNK1 MKNK2 MOV10 MSN MUSK MYLK MYLK2 MYLK3 MYO3B MYO9B NCF4 NCK1 NCK2
NEK10 NEK2 NEK6 NEK7 NEK8 NEK9 NFKB1 NFKB2 NFKBIA NFKBIB NFKBID NISCH NLK NONO NOTCH1 NOTCH2 NPM1 NRBP1 NRK NTRK1 NTRK2 NTRK3 NUAK1 NUAK2 NXF1
OBSCN OXSR1 PABPC1 PAIP1 PAK1 PAK2 PAK3 PAK4 PAK5 PARN PCBP1 PCBP2 PDGFRA PDGFRB PDPK1 PHC2 PHKG1 PHKG2 PIAS2 PIM1 PIM2 PIM3 PINK1 PKM PKMYT1
PKN1 PLK1 PLK2 PLK3 PLK4 PLK5 PML POLDIP3 POMK PPP2R1A PRKAA1 PRKACA PRKACB PRKACG PRKAR2A PRKCA PRKCB PRKCD PRKCE PRKCH PRKCI PRKCQ PRKD2 PRKD3 PRKDC
PRKG1 PRKG2 PRKX PRP4K PRPF40A PSKH1 PSKH2 PTBP1 PTK2 PTK2B PTK7 PTPN11 PXK RAB12 RAB18 RAB1B RAB30 RAB35 RAB37 RAB5A RAB5C RAB8B RABL3 RAC1 RAC2
RAD23B RAF1 RALB RALGDS RASA1 RASD1 RASSF1 RB1 RBM17 RBM22 RBM38 RBM39 RELA RET RFXANK RGL2 RHOA RHOB RHOBTB1 RHOC RHOG RHOJ RHOQ RHOT2 RHOU
RHOV RIOK3 RIPK1 RIPK2 RNASEL RND2 RND3 RNPS1 ROCK1 ROCK2 ROR2 ROS1 RPS6KA1 RPS6KA2 RPS6KA4 RPS6KA5 RPS6KA6 RPS6KB1 RPS6KB2 RPS6KC1 RRAGC RYK SBK1 SBK2 SCAF1
SCYL1 SCYL2 SCYL3 SDCBP SERBP1 SF3A1 SF3B2 SF3B4 SGK1 SGK3 SH2B2 SH2D3A SH2D3C SH3KBP1 SHC1 SHC2 SHC3 SIK1 SIK2 SIK3 SLC11A1 SMAD1 SMAD3 SMG5 SMNDC1
SNRK SOCS1 SOCS3 SOS1 SPEG SPRED1 SPRED2 SQSTM1 SRC SRF SRP9 SRPK1 SRPK2 SRRM2 SRSF2 STAT1 STAT3 STAT5A STAT5B STK11 STK16 STK17B STK24 STK25 STK26
STK3 STK32B STK32C STK33 STK35 STK36 STK38 STK38L STK4 STK40 STKLD1 STMN3 STRADA STRADB STRAP SYK SYNCRIP TAOK2 TAOK3 TARDBP TAX1BP3 TBCK TCF3 TEC TEK
TESK1 TESK2 TGFBR1 TGFBR2 TH TLK1 TLK2 TNFAIP1 TNFRSF1B TNIK TNK2 TP53 TP53RK TRIB1 TRIB2 TRIB3 TRIM21 TRIM28 TRIO TSC2 TSSK4 TSSK6 TTBK1 TXK TYK2
U2AF1 U2AF2 UBE2J1 UHMK1 ULK1 ULK2 ULK3 VAV1 VAV2 VAV3 VCP VEGFA VRK3 WASF2 WNK1 XPO1 YBX1 YBX2 YES1 YWHAB YWHAE YWHAQ YWHAZ ZAP70 ZEB2
ZFP36 ZFP36L1 ZFP36L2
